# thiamine diphosphokinase activity

Organism: Drosophila melanogaster
Source: Gene Ontology annotations
Aspect: molecular function
Evidence codes: IBA biological aspect of ancestor; IEA electronic annotation

Catalysis of the reaction: ATP + thiamine = AMP + thiamine diphosphate.

Genes annotated directly (1):
- CG14721 (uncharacterized protein): enables, IEA; IBA

Identifier: GO:0004788
Synonyms: thiamin diphosphokinase activity; thiamin pyrophosphokinase activity; thiamine pyrophosphokinase activity
Parent terms: is a diphosphotransferase activity
